# Slc8b1

Organism: Mus musculus
Source: miEAA, miRTarBase mature

microRNAs (11):
mmu-miR-10a-5p, mmu-miR-10b-5p, mmu-miR-1192, mmu-miR-1195, mmu-miR-1199-5p, mmu-miR-3089-5p, mmu-miR-339-5p, mmu-miR-495-3p, mmu-miR-665-3p, mmu-miR-706, mmu-miR-804
